Organism: Homo sapiens
Source: Harmonizome dataset Roadmap Epigenomics Histone Modification Site Profiles (part 2 of 2)
Set type: histone modification site profile
Association: gene-histone modification site profile associations by modification of histone near gene in cell or tissue
Measurement: histone DNA-binding by ChIP-seq

Genes, continued:
MPHOSPH6, MPI, MPLKIP, MPP2, MPPE1, MPV17, MPZ, MPZL2, MPZL3, MRAP2, MRE11, MRM2, MRM3, MRPL1, MRPL11, MRPL12, MRPL13, MRPL15, MRPL16, MRPL17, MRPL2, MRPL20, MRPL23, MRPL24, MRPL27,
MRPL28, MRPL3, MRPL30, MRPL32, MRPL37, MRPL40, MRPL42, MRPL45, MRPL45P2, MRPL46, MRPL47, MRPL55, MRPL9, MRPS10, MRPS11, MRPS12, MRPS14, MRPS15, MRPS16, MRPS17, MRPS18A, MRPS18C, MRPS21, MRPS22, MRPS25,
MRPS26, MRPS31, MRPS33, MRPS34, MRPS35, MRPS5, MRPS7, MRPS9, MRTFB, MSH2, MSL1, MSMO1, MSR1, MSRA, MSRB1, MSRB2, MSRB3, MSTO1, MSTO2P, MSX2, MT1F, MT1L, MTARC2, MTBP, MTCP1,
MTERF1, MTERF3, MTF1, MTF2, MTFR1, MTFR1L, MTFR2, MTG2, MTHFD1, MTHFD1L, MTHFD2L, MTHFS, MTHFSD, MTIF2, MTM1, MTMR12, MTMR6, MTMR7, MTMR8, MTMR9, MTNAP1, MTPAP, MTRES1, MTREX, MTRF1,
MTRF1L, MTRFR, MTRR, MTTP, MTX2, MTX3, MUTYH, MVB12A, MVD, MX1, MX2, MXRA8, MYBL1, MYCBPAP, MYDGF, MYH11, MYH7B, MYL12A, MYL12B, MYL6B, MYLK-AS1, MYNN, MYO5A, MYO7A, MYO9A,
MYZAP, MZT1, N4BP2, N4BP2L1, N4BP2L2, NAA30, NAA38, NAA60, NAA80, NAALAD2, NACC1, NADK2, NAE1, NALF1, NANOS1, NANS, NAP1L1, NAP1L2, NAPEPLD, NAPRT, NARS2, NASP, NAT10, NAT9, NATD1,
NBAS, NBPF1, NBPF3, NBR2, NCAPD2, NCAPG, NCAPG2, NCBP2, NCDN, NCKAP1L, NCLN, NCOA3, NCOA7, NCSTN, NDC1, NDC80, NDE1, NDOR1, NDST2, NDST3, NDUFA1, NDUFA10, NDUFA11, NDUFA12, NDUFA13,
NDUFA2, NDUFA3, NDUFA6, NDUFA7, NDUFA9, NDUFAB1, NDUFAF1, NDUFAF2, NDUFAF6, NDUFAF7, NDUFB1, NDUFB11, NDUFB2, NDUFB5, NDUFB6, NDUFB7, NDUFB9, NDUFS1, NDUFS4, NDUFS5, NDUFS8, NDUFV1, NDUFV3, NEBL, NECAP2,
NECTIN1, NEDD1, NEDD4, NEFL, NEFM, NEIL3, NEK10, NEK11, NEK2, NEK4, NEK9, NELFA, NELFB, NELL1, NEMF, NEMP1, NENF, NEO1, NETO1, NEU1, NEU3, NEURL2, NF2, NFATC2, NFE2,
NFE2L3, NFIB, NFKBIL1, NFKBIZ, NFRKB, NFS1, NFXL1, NFYB, NFYC, NGDN, NGLY1, NHEJ1, NHLRC1, NHLRC2, NHLRC3, NHSL3, NIBAN3, NICN1, NID2, NIF3L1, NIFK, NIN, NINL, NIP7, NIPA2,
NIPAL1, NIPAL2, NIPBL, NIPSNAP3A, NIPSNAP3B, NIT2, NKAIN3, NKAP, NKAPD1, NKAPL, NKRF, NKX3-1, NLE1, NLK, NLN, NLRP1, NLRP14, NME1, NME1-NME2, NME5, NME6, NME7, NMI, NMNAT1, NMT2,
NNMT, NOAZFP, NOCT, NOD1, NOD2, NOG, NOL11, NOL6, NOL7, NOL8, NOL9, NOLC1, NOP10, NOP14, NOP2, NOP56, NOP58, NOPCHAP1, NOVA2, NPC2, NPFFR1, NPHP3, NPHP3-ACAD11, NPHP3-AS1, NPM1,
NPM3, NPPC, NPR2, NPR3, NPY5R, NQO1, NR2C1, NR2F6, NR3C2, NRAS, NRBF2, NRDC, NRDE2, NRSN2, NRXN1, NRXN2, NSA2, NSD2, NSD3, NSFL1C, NSMCE2, NSMCE3, NSMCE4A, NSUN2, NSUN6,
NT5C1A, NT5C3A, NT5C3B, NT5E, NT5M, NTAN1, NTAQ1, NTPCR, NUB1, NUBPL, NUCB2, NUCLEOLIN, NUDC, NUDCD1, NUDCD3, NUDT1, NUDT12, NUDT13, NUDT16, NUDT16L2P, NUDT17, NUDT19, NUDT21, NUDT22, NUDT6,
NUDT7, NUDT8, NUDT9, NUF2, NUFIP1, NUP107, NUP133, NUP153, NUP155, NUP160, NUP188, NUP205, NUP210L, NUP35, NUP50, NUP58, NUP85, NUP93, NUP98, NUSAP1, NVL, NWD1, NWD2, NXF1, NYAP2,
NYNRIN, OAF, OARD1, OAS3, OASL, OBI1, OCIAD1, OCIAD2, OCRL, ODAD3, ODC1, ODR4, OFD1, OGA, OGFOD1, OIP5, OLA1, OLFML1, OLFML2B, ONECUT1, OPA1, OPHN1, OPLAH, OPN3, OPRK1,
ORAI1, ORC1, ORC2, ORC3, ORC4, ORC5, ORC6, ORMDL1, ORMDL2, OSBP, OSBPL10, OSBPL1A, OSBPL3, OSBPL6, OSBPL7, OSBPL8, OSCP1, OSGEPL1, OSGIN1, OSGIN2, OSTC, OSTM1, OTUB2, OTUD3, OTUD6B,
OTULIN, OVCA2, OXCT1, OXGR1, OXLD1, OXNAD1, OXSM, OXSR1, P2RX4, P2RX5, P2RX5-TAX1BP3, P2RY14, P4HA1, PA2G4, PAAF1, PABPC1, PABPC1L, PABPC4L, PACRGL, PACSIN1, PAFAH1B1, PAFAH2, PAIP2, PAK1IP1, PAK2,
PAK6-AS1, PALB2, PALM2AKAP2, PALS1, PALS2, PAM, PAM16, PAN3, PAN3-AS1, PANK3, PANX2, PAPOLA, PAPOLG, PAQR7, PARD3B, PARP14, PARP15, PARP3, PARPBP, PARVA, PASK, PATJ, PAWR, PAXBP1-AS1, PBDC1,
PBLD, PBRM1, PBX3, PBXIP1, PCCB, PCDH10, PCDH7, PCDHA13, PCDHA3, PCDHA4, PCDHAC1, PCDHB15, PCDHB4, PCDHB5, PCDHB7, PCED1A, PCGF1, PCGF5, PCGF6, PCID2, PCIF1, PCK2, PCMTD1, PCMTD2, PCNP,
PCNT, PCNX2, PCNX4, PCOLCE2, PCP2, PCP4L1, PCSK4, PCSK5, PCSK7, PCTP, PCYOX1L, PCYT1A, PCYT1B, PDCD11, PDCD1LG2, PDCD2, PDCD2L, PDCD5, PDCD6, PDCD6IP, PDCD7, PDE10A, PDE1B, PDE1C, PDE3A,
PDE4A, PDE4B, PDE8B, PDGFD, PDGFRL, PDHA1, PDHX, PDIA3, PDIA4, PDIK1L, PDK1, PDK4, PDLIM3, PDP1, PDSS1, PDSS2, PDXDC2P-NPIPB14P, PDZD11, PDZD8, PEAK1, PEAK3, PEBP4, PEF1, PELI2, PEMT,
PEPD, PER2, PER3, PERP, PES1, PET100, PET117, PEX1, PEX11A, PEX13, PEX16, PEX2, PEX3, PEX39, PEX7, PFDN1, PFDN5, PFKFB2, PFKM, PFN4, PGAM1, PGAP1, PGAP2, PGAP3, PGBD1,
PGBD2, PGBD4, PGCKA1, PGGHG, PGGT1B, PGM1, PGM2, PGM2L1, PGM5, PGM5P2, PHAX, PHB1, PHC1, PHETA1, PHF10, PHF11, PHF14, PHF19, PHF2, PHF20, PHF24, PHF7, PHKA1, PHKA2, PHKG2,
PHLDA1, PHOSPHO1, PHOSPHO2, PHOSPHO2-KLHL23, PHTF1, PHTF2, PI16, PIAS3, PIBF1, PID1, PIERCE1, PIEZO2, PIF1, PIGA, PIGB, PIGC, PIGF, PIGG, PIGK, PIGP, PIGQ, PIGU, PIGW, PIGX, PIGY,
PIGZ, PIH1D2, PIK3C3, PIK3CA, PIK3CD-AS1, PIK3CG, PIK3R3, PIK3R4, PIK3R5, PIKFYVE, PILRB, PIN4, PINX1, PIP5K1B, PIP5KL1, PITHD1, PITPNC1, PITRM1, PITX3, PJA2, PJVK, PKD2, PKM, PKMYT1, PKN2,
PKP2, PLA1A, PLA2G12A, PLA2G2C, PLA2G4A, PLA2G4C, PLA2R1, PLAG1, PLAGL1, PLAT, PLAU, PLBD1, PLCB2, PLCD1, PLCG2, PLCH1, PLCXD1, PLD1, PLEKHA3, PLEKHA5, PLEKHA8P1, PLEKHF1, PLEKHG1, PLEKHM1P1, PLEKHM2,
PLEKHM3, PLIN2, PLK1, PLK4, PLOD2, PLOD3, PLPPR1, PLPPR5, PLRG1, PLS1, PLSCR3, PLSCR4, PM20D2, PMAIP1, PMEL, PMEPA1, PMF1, PMF1-BGLAP, PMM2, PMP2, PMPCA, PMPCB, PMS1, PMS2P1, PMS2P4,
PMS2P5, PNO1, PNPO, PNPT1, POC1A, POC5, PODN, POFUT4, POLA1, POLA2, POLD2, POLD3, POLDIP2, POLE, POLE3, POLE4, POLG2, POLH, POLI, POLK, POLL, POLQ, POLR1A, POLR1F, POLR1H,
POLR2A, POLR2C, POLR2D, POLR2F, POLR2J, POLR2J2, POLR2J3, POLR2J4, POLR2L, POLR3D, POLR3F, POLR3K, POM121, POM121C, POMK, POMP, POMZP3, PON2, POP1, POP4, POPDC1, PORCN, POT1, POU2AF3, POU3F3,
POU3F4, POU6F1, PP12613, PPARG, PPCDC, PPCS, PPDPF, PPFIA2, PPHLN1, PPIA, PPIB, PPIC, PPID, PPIE, PPIEL, PPIH, PPIL3, PPIL4, PPIL6, PPM1J, PPM1M, PPME1, PPOX, PPP1CB, PPP1R13B,
PPP1R14C, PPP1R2, PPP1R3F, PPP1R42, PPP1R7, PPP1R8, PPP2R2C, PPP2R3C, PPP2R5B, PPP2R5E, PPP3CA, PPP3CB, PPP4R1L, PPP5C, PPWD1, PRC1, PRCP, PRDM10-DT, PRDM2, PRDM4, PRDM5, PRDX3, PRDX4, PRDX5, PRECSIT,
PRELID3B, PREP, PREPL, PRH1-PRR4, PRICKLE1, PRIM2, PRKAA1, PRKAA2, PRKAB1, PRKAB2, PRKACA, PRKAG1, PRKAG2, PRKAR1B, PRKAR2B, PRKCB, PRKCE, PRKCI, PRKCQ, PRKCSH, PRKD1, PRKDC, PRKN, PRKRA, PRKRIP1,
PRKY, PRMT3, PRMT5, PRMT7, PRMT9, PRNP, PROCR, PRORP, PROSER1, PROX2, PRPF3, PRPF31, PRPF38A, PRPF40A, PRPS1, PRPS2, PRR14, PRR14L, PRR19, PRR29, PRR5L, PRRG1, PRRG4, PRRT3, PRSS35,
PRTFDC1, PRXL2C, PSD3, PSD4, PSMA2, PSMA3-AS1, PSMA4, PSMA5, PSMA6, PSMB1, PSMB2, PSMB4, PSMB5, PSMB7, PSMC1, PSMC3, PSMC4, PSMD10, PSMD11, PSMD13, PSMD14, PSMD3, PSMD5, PSMD7, PSMD8,
PSMD9, PSME2, PSME3, PSME3IP1, PSPH, PTAFR, PTBP3, PTCD1, PTCD2, PTCD3, PTCH1, PTCH2, PTCHD4, PTDSS1, PTDSS2, PTENP1, PTER, PTGER1, PTGER2, PTGER4, PTGFRN, PTGR1, PTGS2, PTK2, PTP4A1,
PTPA, PTPDC1, PTPMT1, PTPN12, PTPN14, PTPN23, PTPN7, PTPRD, PTPRM, PTRH1, PUDP, PURB, PURG, PUS7, PUS7L, PVR, PVT1, PWP1, PXMP2, PXMP4, PXT1, PXYLP1, PYCR1, PYGO1, PYROXD2,
QARS, QNG1, QPCT, QRSL1, QSER1, QSOX2, QTMAN, QTRT1, QTRT2, R3HDM1, R3HDM4, RAB11FIP2, RAB11FIP3, RAB18, RAB22A, RAB23, RAB27A, RAB27B, RAB28, RAB2B, RAB33A, RAB33B, RAB37, RAB3C, RAB3GAP1,
RAB3GAP2, RAB3IP, RAB4B, RAB4B-EGLN2, RAB5B, RAB5C, RAB5IF, RAB6A, RAB6C, RAB8A, RAB8B, RABEP2, RABGAP1, RABGAP1L, RABGEF1, RABGGTB, RABIF, RABL2A, RABL2B, RABL3, RAC2, RAC3, RACGAP1, RAD1, RAD17,
RAD21-AS1, RAD21L1, RAD23B, RAD50, RAD51, RAD51AP1, RAD51AP2, RAD51B, RAD51C, RAD51D, RAD52, RAD54B, RAD9A, RADX, RAET1K, RAI14, RALA, RALB, RALBP1, RALGAPA2, RALGAPB, RALGPS2, RAMAC, RAN, RANBP10,
RANBP2, RANBP3L, RANBP6, RANGRF, RAP1GDS1, RAP2C, RARS1, RARS2, RASA1, RASA2, RASAL1, RASAL3, RASGRF1, RASL11B, RASSF3, RASSF7, RB1CC1, RBAK, RBAK-RBAKDN, RBBP4, RBBP5, RBBP7, RBBP8, RBCK1, RBFA,
RBFOX2, RBL1, RBM10, RBM11, RBM12B-AS1, RBM15, RBM17, RBM18, RBM19, RBM23, RBM24, RBM25, RBM26, RBM26-AS1, RBM27, RBM3, RBM33, RBM34, RBM41, RBM42, RBM43, RBM45, RBM48, RBM4B, RBM8A,
RBMX2, RBP7, RBPJ, RBPMS, RBPMS2, RBSN, RBX1, RCC1L, RCCD1, RCE1, RCN1, RCOR1, RCOR3, RDH10, REEP2, REEP5, RELCH, RELL1, RELN, RELT, REM1, RER1, RERG, REST, RETREG1,
RETREG3, RETSAT, REV1, REX1BD, REXO4, RFC1, RFC3, RFC4, RFC5, RFK, RFNG, RFWD3, RGN, RGR, RGS17, RGS2, RGS5, RGS7BP, RGS9, RHBDD1, RHBDD2, RHBDD3, RHBDL2, RHCG, RHEB,
RHEBL1, RHOBTB3, RHOJ, RHOT1, RHPN1, RHPN2, RIBC2, RIC3, RIC8B, RIDA, RIGI, RIIAD1, RILP, RIMKLA, RIMOC1, RIMS2, RINT1, RIOK1, RIOK2, RIOX1, RIPK2, RIPK3, RITA1, RLIG1, RMC1,
RMI2, RMND1, RMND5A, RMND5B, RNASEH1, RNASEH2A, RNASEL, RND2, RNF103, RNF111, RNF112, RNF113A, RNF121, RNF138P1, RNF152, RNF157, RNF167, RNF169, RNF180, RNF181, RNF182, RNF187, RNF2, RNF20, RNF216P1,
RNF217-AS1, RNF25, RNF32, RNF32-DT, RNF34, RNF40, RNF6, RNF7, RNF8, RNFT1, RNGTT, RNLS, RNMT, RNPC3, RNU11, RO60, ROMO1, ROPN1L, RP2, RP9, RPA1, RPA2, RPAP1, RPAP2, RPF1,
RPF2, RPGR, RPGRIP1L, RPIA, RPL11, RPL12, RPL22, RPL22L1, RPL23AP53, RPL23AP7, RPL23AP82, RPL24, RPL26L1, RPL32, RPL32P3, RPL34, RPL35A, RPL37, RPL37A, RPL39L, RPL5, RPL7L1, RPN2, RPP30, RPP38-DT,
RPP40, RPRD1A, RPS12, RPS13, RPS14, RPS16, RPS19, RPS23, RPS25, RPS26, RPS27L, RPS28, RPS29, RPS2P32, RPS3A, RPS4Y1, RPS5, RPS6, RPS6KA3, RPS6KA6, RPS6KB1, RPS6KB2, RPS6KC1, RPS6KL1, RPUSD1,
RPUSD4, RRAGB, RRAGD, RRM1, RRM2B, RRN3, RRP1, RRP15, RRP7A, RSL1D1, RSL24D1, RSPH3, RSPH4A, RSPH9, RSRC1, RSU1, RTCA, RTF1, RTKN2, RTL4, RTL5, RTL6, RTL8A, RTN4IP1, RTN4RL2,
RTP4, RTRAF, RTTN, RUBCN, RUNDC3B, RUSF1, RUVBL1, RWDD3, RWDD4, S100PBP, S1PR4, SAAL1, SACK1D, SAE1, SAMD1, SAMD4A, SAMD5, SAMD8, SAMTOR, SANBR, SAP18, SAP30, SAP30BP, SAP30L, SAR1A,
SAR1B, SARM1, SARNP, SARS2, SART1, SASH3, SASS6, SAT1, SAV1, SAXO2, SAXO6, SAYSD1, SBDS, SBDSP1, SBF2, SBK1, SC5D, SCAF4, SCAF8, SCAI, SCAMP1, SCAMP3, SCAMP5, SCAP, SCARF2,
SCARNA11, SCFD1, SCFD2, SCG2, SCG5, SCIMP, SCML1, SCML2, SCN3A, SCN4B, SCN8A, SCN9A, SCNM1, SCNN1G, SCO1, SCRG1, SCRN2, SCRN3, SCRT1, SCYL2, SCYL3, SDAD1, SDC3, SDF2, SDF2L1,
SDHAF2, SDHAF4, SDHAP1, SDHAP2, SDHAP3, SDHD, SDK1, SDK2, SEC13, SEC14L1, SEC22A, SEC23IP, SEC24A, SEC24D, SEC31A, SEC61A1, SEC61B, SEC61G, SEC62, SEC63, SEH1L, SEL1L3, SELENOF, SELENOH, SELENOI,
SELENOK, SELENOO, SELENOS, SELL, SEMA4F, SEMA5B, SENP1, SENP2, SENP5, SENP7, SEPHS1, SEPHS2, SEPTIN11, SEPTIN4, SEPTIN6, SEPTIN7P2, SEPTIN7P9, SERBP1, SERGEF, SERHL2, SERP1, SERP2, SERPINB8, SERPIND1, SETD2,
SETD3, SETD4, SETDB1, SETDB2, SETX, SEZ6L, SF1, SF3B2, SF3B3, SF3B5, SFMBT1, SFMBT2, SFR1, SFRP1, SFSWAP, SFXN1, SFXN2, SFXN4, SGCB, SGF29, SGO1, SGO2, SGPL1, SGSH, SGSM2,
SGSM3, SGTB, SH2B1, SH2B2, SH3GLB1, SH3KBP1, SH3RF1, SH3RF3, SH3TC2, SHANK3, SHARPIN, SHC2, SHCBP1, SHISA3, SHISA5, SHLD1, SHOC2, SHPK, SHQ1, SIAH1, SIGLEC10, SIKE1, SIL1, SIRAL1, SIRPB1,
SIRPB2, SIRT1, SIRT3, SIX5, SKA1, SKA3, SKAP2, SKIC3, SKIC8, SKIL, SKP1, SLA, SLAIN2, SLAMF8, SLC10A3, SLC10A7, SLC12A2, SLC12A9, SLC15A3, SLC16A10, SLC16A13, SLC17A5, SLC18B1, SLC19A1, SLC19A2,
SLC19A3, SLC20A1, SLC22A6, SLC25A11, SLC25A12, SLC25A14, SLC25A15, SLC25A16, SLC25A17, SLC25A19, SLC25A20, SLC25A21, SLC25A27, SLC25A28, SLC25A32, SLC25A37, SLC25A43, SLC25A46, SLC25A48, SLC25A5-AS1, SLC25A53, SLC25A6, SLC26A11, SLC26A2, SLC26A4,
SLC26A6, SLC27A2, SLC27A3, SLC27A4, SLC29A2, SLC2A10, SLC2A13, SLC2A4, SLC2A6, SLC2A8, SLC30A1, SLC30A3, SLC30A4, SLC30A5, SLC30A6, SLC30A7, SLC30A9, SLC31A1, SLC32A1, SLC33A1, SLC35A1, SLC35A2, SLC35A3, SLC35B3, SLC35B4,
SLC35D1, SLC35D4, SLC35E1, SLC35E2A, SLC35E2B, SLC35E4, SLC35F1, SLC35F2, SLC35F4, SLC35F5, SLC35G1, SLC35G2, SLC36A4, SLC37A2, SLC37A3, SLC38A11, SLC38A12, SLC38A6, SLC38A9, SLC39A13, SLC39A6, SLC39A8, SLC39A9, SLC44A3, SLC47A1,
SLC49A3, SLC49A4, SLC4A11, SLC4A1AP, SLC4A2, SLC4A4, SLC4A8, SLC50A1, SLC52A2, SLC52A3, SLC5A11, SLC5A6, SLC60A1, SLC60A2, SLC66A1, SLC66A3, SLC67A2, SLC6A6, SLC71A2, SLC71A3P, SLC7A11, SLC7A4, SLC7A5P1, SLC7A6OS, SLC8A1,
SLC9A6, SLC9A8, SLEAR, SLF1, SLF2, SLFN11, SLFN13, SLIRP-OT1, SLIT2, SLMO2-ATP5E, SLX4, SMAD2, SMAD4, SMAD5, SMAD9, SMAGP, SMAP1, SMARCA4, SMARCAL1, SMARCC1, SMARCD1, SMARCE1, SMC1A, SMC1B, SMC3,
SMC4, SMC5, SMC6, SMCHD1, SMDT1, SMG1, SMG6, SMG7, SMG7-AS1, SMG8, SMIM10, SMIM10L2B, SMIM11, SMIM13, SMIM15, SMIM20, SMIM26, SMIM8, SMNDC1, SMO, SMPD4, SMS, SMUG1, SMYD4, SNAI1,
SNAI3, SNAPC5, SNCAIP, SNCB, SND1, SNF8, SNHG1, SNHG11, SNHG20, SNHG29, SNHG6, SNHG7, SNHG9, SNORA13, SNORA14B, SNORA21, SNORA24, SNORA44, SNORA51, SNORA5C, SNORA60, SNORA61, SNORA62, SNORA63, SNORA70,
SNORA80A, SNORA81, SNORD116-1, SNORD116-7, SNORD12, SNORD124, SNORD15A, SNORD25, SNORD26, SNORD31, SNORD38A, SNORD38B, SNORD45A, SNORD50A, SNORD50B, SNORD54, SNORD55, SNORD58B, SNORD59A, SNORD71, SNORD83B, SNRNP200, SNRNP25, SNRNP40, SNRNP48,
SNRNP70, SNRPA1, SNRPB2, SNRPC, SNRPD3, SNRPE, SNRPF, SNTA1, SNTG1, SNX1, SNX14, SNX15, SNX16, SNX24, SNX27, SNX29, SNX32, SNX4, SNX5, SNX7, SNX8, SOCS1, SOCS4, SOCS5, SOD1,
SON, SORBS1, SORBS3, SORCS3, SOS2, SOX11, SOX5, SOX9, SP140L, SP4, SP5, SP8, SPA17, SPACA9, SPAG16, SPAG5-AS1, SPAG7, SPAG9, SPART-AS1, SPAST, SPATA13, SPATA17, SPATA24, SPATA2L, SPATA33,
SPATA4, SPATA7, SPCS1, SPCS2, SPCS3, SPDL1, SPDYA, SPEF2, SPG11, SPG7, SPICE1, SPIDR, SPIN2B, SPIN3, SPIRE1, SPIRE2, SPMIP8, SPNS1, SPOUT1, SPPL2A, SPPL2B, SPPL3, SPR, SPRTN, SPRY2,
SPRY3, SPRYD3, SPRYD7, SPSB1, SPSB2, SPSB4, SPTAN1, SPTLC1, SPTSSA, SPTSSB, SPTY2D1, SRBD1, SRCAP, SRD5A1, SREK1IP1, SRFBP1, SRGAP1, SRGAP3, SRM, SRP19, SRP72, SRPK2, SRPRA, SRSF11, SRSF12,
SRXN1, SSB, SSBP1, SSBP3, SSH3, SSR1, SSR2, SSR4, SSU72, ST20-MTHFS, ST3GAL3, ST7L, ST8SIA1, STAG1, STAG3L2, STAG3L4, STAM2, STAMBPL1, STARD13, STARD5, STARD9, STAT3, STAT5B, STAT6, STAU2,
STEAP1B, STEAP2, STIL, STIM1, STK10, STK11IP, STK17A, STK17B, STK25, STK26, STK32A, STK32B, STK32C, STK33, STK36, STK38L, STK4, STMP1, STOML1, STON1, STOX1, STPG2, STRA13, STRADA, STRAP,
STRBP, STRIP1, STRIP2, STRN, STRN3, STRN4, STT3A, STT3B, STUB1, STX11, STX12, STX16, STX16-NPEPL1, STX17, STX18, STX1A, STX1B, STX4, STX8, STXBP4, STXBP5, STYK1, STYX, STYXL1, SUCLA2,
SUCLG1, SUCLG2, SUCO, SUGCT, SUGP1, SUGP2, SUGT1, SUGT1P1, SULF2, SULT1A1, SULT1C4, SUMF1, SUMF2, SUMO1, SUMO2, SUOX, SUPT16H, SUPT20H, SUPT3H, SUPT5H, SUPT6H, SUPT7L, SUPV3L1, SURF2, SUSD4,
SUV39H1, SUZ12, SVIL, SWAP70, SWI5, SWT1, SYDE2, SYF2, SYNC, SYNCRIP, SYNDIG1, SYNE3, SYNJ1, SYNJ2BP, SYNJ2BP-COX16, SYNRG, SYPL2, SYT11, SYT14, SYT17, SYTL2, SYVN1, TAAR6, TAB3, TACO1,
TADA1, TADA2A, TAF1, TAF12, TAF15, TAF1A, TAF1B, TAF2, TAF3, TAF4B, TAF5, TAF5L, TAF6, TAF9B, TAFA4, TANGO6, TAPBPL, TARDBP, TASOR, TASP1, TATDN1, TBC1D13, TBC1D16, TBC1D17, TBC1D19,
TBC1D20, TBC1D22B, TBC1D23, TBC1D25, TBC1D31, TBC1D32, TBC1D4, TBC1D5, TBC1D7, TBC1D8, TBC1D8B, TBC1D9, TBCA, TBCCD1, TBCD, TBCE, TBCEL, TBK1, TBL2, TBL3, TCAIM, TCEAL6, TCEAL7, TCEAL9, TCEANC,
TCF12, TCF20, TCF3, TCF7, TCN2, TCP1, TCTN1, TCTN2, TDP2, TDRKH, TDRP, TEAD2, TEC, TEDC2, TEFM, TEKT3, TEKT4P2, TELO2, TEN1, TEN1-CDK3, TENT4A, TENT5C, TERF2, TES, TESK1,
TET2, TEX10, TEX14, TEX22, TEX26, TEX261, TEX30, TEX9, TFAM, TFAP2E, TFAP4, TFB1M, TFB2M, TFCP2, TFCP2L1, TFDP1, TFDP2, TFIP11, TGFB1I1, TGS1, THADA, THAP10, THAP12, THAP2, THAP4,
THAP5, THAP9, THBD, THEM4, THEM6, THG1L, THNSL1, THOC1, THOC7, THRAP3, THSD7A, THUMPD1, THUMPD2, THUMPD3, THYN1, TIA1, TICAM2, TICRR, TIGD1, TIGD3, TIGD4, TIGD5, TIMCC, TIMELESS, TIMM10,
TIMM13, TIMM17A, TIMM17B, TIMM22, TIMM23, TIMM44, TIMM8A, TIMM8B, TIMM9, TIMMDC1, TINAGL1, TINF2, TIPE1, TIPIN, TJP2, TLCD1, TLCD2, TLCD3A, TLE6, TLK2, TLL2, TLR2, TLR5, TLR7, TM7SF3,
TM9SF1, TM9SF3, TMA16, TMBIM6, TMC5, TMCC3, TMCO1, TMCO4, TMCO6, TMED1, TMED3, TMED4, TMED8, TMEM101, TMEM106B, TMEM108, TMEM11, TMEM114, TMEM117, TMEM120B, TMEM126A, TMEM126B, TMEM128, TMEM131, TMEM132E,
TMEM135, TMEM140, TMEM143, TMEM147, TMEM150C, TMEM154, TMEM158, TMEM161B, TMEM167A, TMEM168, TMEM170A, TMEM170B, TMEM176A, TMEM183A, TMEM183BP, TMEM184C, TMEM185A, TMEM186, TMEM192, TMEM196, TMEM200B, TMEM208, TMEM209, TMEM214, TMEM217,
TMEM229B, TMEM237, TMEM242, TMEM248, TMEM250, TMEM255B, TMEM259, TMEM263, TMEM266, TMEM267, TMEM273, TMEM33, TMEM37, TMEM38B, TMEM39A, TMEM40, TMEM41A, TMEM41B, TMEM42, TMEM44, TMEM45A, TMEM50A, TMEM50B, TMEM52, TMEM53,
TMEM54, TMEM59L, TMEM63B, TMEM63C, TMEM67, TMEM68, TMEM87B, TMEM97, TMEM9B, TMIE, TMPO, TMPPE, TMSB15B, TMTC3, TNFAIP3, TNFAIP8, TNFRSF10C, TNFRSF10D, TNFRSF11A, TNFRSF11B, TNFSF10, TNFSF13B, TNIP2, TNKS2, TNPO3,
TNRC6B, TOGARAM1, TOGARAM2, TOM1L1, TOM1L2, TOMM22, TOMM40, TOMM5, TOMM70, TONSL, TOP1MT, TOP2A, TOP2B, TOP6BL, TOR1A, TOR1AIP1, TOR1B, TOR3A, TOR4A, TOX3, TP53BP2, TP53TG1, TPD52L1, TPGS1, TPI1P2,
TPM2, TPPP, TPR, TPRA1, TPRKB, TPST2, TPTE2P1, TPTEP1, TPX2, TRABD, TRABD2A, TRAF2, TRAF3IP2-AS1, TRAIP, TRAM1L1, TRAP1, TRAPPC10, TRAPPC11, TRAPPC12, TRAPPC13, TRAPPC2, TRAPPC2B, TRAPPC4, TRAPPC5, TRAPPC6B,
TRAPPC8, TRAPPC9, TREML2, TRERF1, TRHDE, TRIAP1, TRIM13, TRIM14, TRIM2, TRIM21, TRIM23, TRIM25, TRIM32, TRIM37, TRIM38, TRIM4, TRIM44, TRIM45, TRIM52, TRIM6-TRIM34, TRIM61, TRIP11, TRIP4, TRMT10A, TRMT10B,
TRMT10C, TRMT11, TRMT112, TRMT13, TRMT1L, TRMT2B, TRMT5, TRMT6, TRMT61B, TRNAU1AP, TROAP, TRPC1, TRPC4, TRPM7, TRPV1, TRUB1, TRUB2, TSC1, TSC2, TSEN2, TSFM, TSG101, TSHR, TSHZ2, TSHZ3,
TSKU, TSLIG3B, TSLIG3C, TSN, TSNARE1, TSPAN19, TSPAN2, TSPAN4, TSPAN6, TSPAN8, TSPAN9, TSPOAP1, TSR1, TSR2, TSR3, TTBK2, TTC1, TTC12, TTC14, TTC16, TTC17, TTC28-AS1, TTC29, TTC3, TTC31,
TTC36, TTC38, TTC4, TTC41P, TTC9, TTF1, TTF2, TTK, TTLL1, TTLL12, TTLL13, TTLL5, TTLL6, TTPA, TTPAL, TTTY15, TUBA1B, TUBA1C, TUBB6, TUBD1, TUBE1, TUBG1, TUBGCP4, TUBGCP5, TUFM,
TUFT1, TUG1, TULP2, TUSC2, TUSC3, TVP23B, TWF1, TWIST2, TWSG1, TXLNA, TXLNGY, TXN, TXN2, TXNDC12, TXNDC16, TXNDC5, TXNRD3, TYK2, TYSND1, TYW1B, TYW2, TYW3, TYW5, U2SURP, UACA,
UAP1, UAP1L1, UBA52, UBA6, UBA7, UBAC1, UBAC2, UBAC2-AS1, UBALD1, UBAP1, UBAP2, UBAP2L, UBE2D3, UBE2D4, UBE2E2, UBE2G2, UBE2J2, UBE2K, UBE2L6, UBE2N, UBE2Q2P1, UBE2T, UBE2V2, UBE3A, UBE3C,
UBE4A, UBL5, UBL7, UBLCP1, UBN2, UBP1, UBQLN1, UBR4, UBR7, UBTD1, UBTD2, UBXN1, UBXN2A, UBXN7, UBXN8, UCHL3, UCHL5, UEVLD, UFC1, UFD1, UFL1, UFM1, UGDH, UGGT1, UGGT2,
UIMC1, ULBP1, ULBP2, ULBP3, ULK2, ULK4, UMPS, UNC50, UNQ6494, UPF3B, UPRT, UQCC1, UQCC6, UQCR10, UQCR11, UQCRC1, UQCRC2, UQCRFS1, UQCRQ, URB1, URB1-DT, URB2, URGCP, UROD, USE1,
USF1, USF3, USHBP1, USP10, USP13, USP14, USP15, USP18, USP20, USP25, USP27X, USP28, USP3, USP34, USP35, USP36, USP37, USP43, USP46, USP51, USP8, USP9X, USPL1, UTP14A, UTP20,
UTP25, UTP3, UTP6, UTS2B, UXT, VAC14, VAMP1, VAMP3, VAMP7, VASH2, VAT1L, VAV1, VAV2, VAX2, VBP1, VCF1, VCF2, VDAC3, VEGFC, VGLL3, VIPR2, VIRMA, VLDLR, VMA12, VMA21,
VMA22, VMP1, VPS11, VPS13A, VPS13B, VPS16, VPS18, VPS26A, VPS26C, VPS33B, VPS35, VPS37A, VPS39, VPS41, VPS4B, VPS50, VPS53, VPS54, VPS8, VRK1, VRK2, VRK3, VSIG10, VSTM2B, VSTM4,
VTA1, VTI1A, VTRNA1-1, VWA3B, VWA8, VXN, WAC, WAPL, WARS2, WASF2, WASH2P, WASHC2A, WASHC2C, WASHC3, WASHC5, WBP11, WBP2NL, WDFY4, WDHD1, WDR1, WDR12, WDR17, WDR19, WDR20, WDR24,
WDR27, WDR3, WDR33, WDR35, WDR4, WDR45B, WDR48, WDR53, WDR55, WDR62, WDR7, WDR73, WDR75, WDR77, WDR81, WDR82, WDR83OS, WDR86, WDR89, WDR93, WIPF2, WIPF3, WIPI1, WNK1, WNK3,
WRAP73, WRN, WWC2, WWC2-AS2, WWOX, XAF1, XBP1, XIAP, XKR4, XKR7, XKR8, XKR9, XPC, XPO4, XPO5, XRCC2, XRCC4, XRCC6, XRN1, XRN2, XRRA1, XTBD1, XYLB, YAE1, YAP1,
YARS1, YARS2, YBEY, YBX1, YEATS4, YES1, YIF1B, YIPF2, YIPF4, YIPF5, YIPF6, YPEL1, YTHDF1, YTHDF3, YWHAH-AS1, YY1AP1, ZBBX, ZBED3, ZBTB1, ZBTB11, ZBTB2, ZBTB20, ZBTB20-AS1, ZBTB21, ZBTB26,
ZBTB35, ZBTB37, ZBTB39, ZBTB4, ZBTB41, ZBTB44, ZBTB45, ZBTB49, ZBTB5, ZBTB6, ZBTB8B, ZC2HC1A, ZC3H15, ZC3H18, ZC3H3, ZC3H7A, ZC3H8, ZC3HC1, ZC4H2, ZCCHC17, ZCCHC18, ZCCHC3, ZCCHC4, ZCCHC7, ZCCHC8,
ZCCHC9, ZCRB1, ZDHHC1, ZDHHC13, ZDHHC14, ZDHHC15, ZDHHC16, ZDHHC17, ZDHHC2, ZDHHC21, ZDHHC24, ZDHHC3, ZDHHC4, ZDHHC5, ZDHHC6, ZDHHC7, ZFAND1, ZFAND2A, ZFAND3, ZFAND4, ZFAND6, ZFHX4, ZFP1, ZFP2, ZFP28,
ZFP30, ZFP37, ZFP62, ZFP64, ZFP69, ZFP69B, ZFP90, ZFPL1, ZFX, ZFYVE1, ZFYVE16, ZFYVE27, ZHX1, ZIK1, ZKSCAN2, ZKSCAN7, ZMAT5, ZMPSTE24, ZMYM1, ZMYM4, ZMYM5, ZMYND12, ZMYND19, ZNF10, ZNF100,
ZNF106, ZNF107, ZNF112, ZNF114, ZNF12, ZNF121, ZNF132, ZNF133, ZNF138, ZNF14, ZNF140, ZNF142, ZNF143, ZNF155, ZNF16, ZNF160, ZNF165, ZNF169, ZNF17, ZNF174, ZNF18, ZNF180, ZNF182, ZNF197, ZNF20,
ZNF202, ZNF204P, ZNF212, ZNF214, ZNF215, ZNF221, ZNF222, ZNF223, ZNF225, ZNF226, ZNF229, ZNF23, ZNF230, ZNF232, ZNF234, ZNF239, ZNF248, ZNF25, ZNF250, ZNF254, ZNF256, ZNF257, ZNF26, ZNF260, ZNF263,
ZNF264, ZNF266, ZNF268, ZNF271P, ZNF273, ZNF274, ZNF275, ZNF28, ZNF280C, ZNF280D, ZNF283, ZNF284, ZNF285, ZNF286A, ZNF286B, ZNF287, ZNF30, ZNF300, ZNF300P1, ZNF302, ZNF317, ZNF318, ZNF32, ZNF321P, ZNF322,
ZNF324B, ZNF331, ZNF333, ZNF334, ZNF337, ZNF33A, ZNF343, ZNF346, ZNF35, ZNF354B, ZNF354C, ZNF358, ZNF366, ZNF37A, ZNF37BP, ZNF382, ZNF385A, ZNF385B, ZNF391, ZNF41, ZNF410, ZNF415, ZNF416, ZNF417, ZNF420,
ZNF426, ZNF429, ZNF43, ZNF431, ZNF432, ZNF433, ZNF44, ZNF440, ZNF441, ZNF442, ZNF443, ZNF445, ZNF446, ZNF45, ZNF451, ZNF454, ZNF467, ZNF468, ZNF470, ZNF471, ZNF473, ZNF473CR, ZNF480, ZNF484, ZNF485,
ZNF486, ZNF490, ZNF491, ZNF492, ZNF493, ZNF501, ZNF502, ZNF510, ZNF511, ZNF512, ZNF513, ZNF518B, ZNF524, ZNF525, ZNF527, ZNF528, ZNF529, ZNF530, ZNF542P, ZNF543, ZNF544, ZNF546, ZNF547, ZNF548, ZNF551,
ZNF555, ZNF557, ZNF559-ZNF177, ZNF561, ZNF566, ZNF568, ZNF57, ZNF571, ZNF572, ZNF573, ZNF576, ZNF578, ZNF579, ZNF582, ZNF584, ZNF585A, ZNF585B, ZNF589, ZNF593, ZNF594, ZNF595, ZNF596, ZNF597, ZNF598, ZNF599,
ZNF600, ZNF610, ZNF611, ZNF613, ZNF614, ZNF615, ZNF616, ZNF618, ZNF619, ZNF620, ZNF621, ZNF622, ZNF623, ZNF624, ZNF627, ZNF630, ZNF653, ZNF658, ZNF660, ZNF667, ZNF669, ZNF671, ZNF672, ZNF674, ZNF675,
ZNF677, ZNF678, ZNF684, ZNF69, ZNF695, ZNF696, ZNF697, ZNF700, ZNF701, ZNF702P, ZNF704, ZNF706, ZNF707, ZNF708, ZNF71, ZNF711, ZNF713, ZNF717, ZNF718, ZNF721, ZNF726, ZNF727, ZNF737, ZNF738, ZNF740,
ZNF747, ZNF749, ZNF75D, ZNF761, ZNF763, ZNF765, ZNF766, ZNF767P, ZNF77, ZNF774, ZNF778, ZNF780B, ZNF781, ZNF782, ZNF785, ZNF786, ZNF788P, ZNF79, ZNF791, ZNF793, ZNF799, ZNF8, ZNF800, ZNF804A, ZNF804B,
ZNF808, ZNF81, ZNF812P, ZNF813, ZNF814, ZNF815P, ZNF816, ZNF816-ZNF321P, ZNF821, ZNF823, ZNF829, ZNF83, ZNF830, ZNF833P, ZNF836, ZNF84, ZNF845, ZNF846, ZNF85, ZNF853, ZNF860, ZNF862, ZNF875, ZNF876P, ZNF879,
ZNF880, ZNF883, ZNF93, ZNF99, ZNG1A, ZNG1B, ZNG1C, ZNG1E, ZNHIT1, ZNHIT3, ZNRF2, ZP3, ZPR1, ZRANB3, ZRSR2, ZSCAN12, ZSCAN12P1, ZSCAN16, ZSCAN21, ZSCAN23, ZSCAN25, ZSCAN30, ZSCAN32, ZSCAN9, ZSWIM1,
ZSWIM2, ZSWIM3, ZSWIM7, ZW10, ZWINT, ZXDB, ZYG11B

Set: H3K27ac_Brain Hippocampus Middle
